Gene set: REACTOME_HISTIDINE_CATABOLISM
Species: Homo sapiens
Database: MSigDB 2026.2.Hs, Reactome pathways
Description: Histidine catabolism
Exact source: R-HSA-70921

Members (9):
AMDHD1, AOC1, CARNMT1, CARNS1, FTCD, HAL, HDC, HNMT, UROC1
